Organism: Mus musculus
Source: MouseCyc, ConsensusPathDB

Genes (11):
Sptlc3, Sptlc2, Kdsr, Cers4, Cers3, Degs2, Cers2, Sptlc1, Cers5, ENSMUSG00000087408, Cers6

Pathway: ceramide biosynthesis
